Structure: ABalpapap
Species: Caenorhabditis elegans
Database: WormBase anatomy annotations
Description: embryonic cell
Identifier: WBbt:0006288
Parent terms: is a embryonic cell

Genes expressed here (8):
- cnd-1 (Neurogenic differentiation factor 1): WBPaper00040986; WBPaper00031983
- egl-18 (Putative transcription factor egl-18): WBPaper00004833
- elt-6 (Transcription factor elt-6): WBPaper00040986; WBPaper00004833
- hcp-3 (Histone H3-like centromeric protein hcp-3): uncertain, WBPaper00005281
- hlh-2 (Helix-loop-helix protein hlh-2): WBPaper00002826
- nhr-2 (Nuclear hormone receptor family member nhr-2): uncertain, WBPaper00002779
- pes-1 (Forkhead box protein pes-1): WBPaper00001926
- pha-4 (Defective pharyngeal development protein 4): WBPaper00040986; WBPaper00031983

Genes expressed here: WBPaper00040986 (19):
- fkh-4 (Forkhead box protein fkh-4)
- madf-10 (MADF domain-containing protein)
- sup-37 (C2H2-type domain-containing protein)
- ceh-6 (Homeobox protein ceh-6)
- F21D5.9 (C2H2-type domain-containing protein)
- T22C8.3 (C2H2-type domain-containing protein)
- dhhc-10 (Palmitoyltransferase)
- ceh-21 (Homeobox protein ceh-21)
- ceh-41 (Homeobox domain-containing protein)
- dsl-1 (Delta-like protein dsl-1)
- eor-1 (C2H2-type domain-containing protein;Zinc finger protein)
- C25D7.10 (TPT domain-containing protein)
- swsn-7 (ARID domain-containing protein;SWI/SNF chromatin remodeling complex subunit swsn-7)
- die-1 (C2H2-type domain-containing protein)
- attf-4 (AT hook-containing protein attf-4)
- egl-27 (Egg-laying defective protein 27;GATA-type domain-containing protein)
- lin-26 (Transcription factor lin-26)
- cdc-5L (Cell division cycle 5-like protein)
- saeg-2 (Suppressor of activated egl-4 protein 2)
